Compound: leukotriene-A4
Species: Homo sapiens
Database: DSigDB
Evidence: text mining of abstracts

Genes named with it (4):
- ALOX5 (arachidonate 5-lipoxygenase): PMID 21342324, 23642263, 23642263, 24020397, 24020397, 24893149
- CPQ (carboxypeptidase Q): PMID 23851339, 22496831, 24333438, 24771855, 24573245, 24591641
- LTA4H (leukotriene A4 hydrolase): PMID 22913921, 21377770, 21377770, 23256811, 23851339, 23851339
- LTC4S (leukotriene C4 synthase): PMID 21133343, 24366866, 24810165, 24974917, 24974917, 23998930
